Organism: Homo sapiens
Source: miEAA, miRWalk GO mature

microRNAs (21):
hsa-miR-423-3p, hsa-miR-103a-3p, hsa-miR-766-3p, hsa-let-7b-5p, hsa-miR-769-5p, hsa-miR-28-5p, hsa-miR-34b-5p, hsa-miR-34c-5p, hsa-miR-30a-5p, hsa-miR-7-5p, hsa-miR-199a-3p, hsa-miR-483-5p, hsa-miR-124-3p, hsa-miR-15b-5p, hsa-miR-34a-5p, hsa-miR-335-5p, hsa-miR-320a-3p, hsa-miR-320b, hsa-miR-199a-5p, hsa-miR-92b-3p, hsa-miR-26b-5p

microRNA set: GO0072584 caveolin mediated endocytosis
